# isoflurane

Organism: Homo sapiens
Source: DSigDB
Evidence: text mining of abstracts

Genes named with it (52):
- TNF (tumor necrosis factor): PMID 22158109, 22870360, 20160664, 21719546, 23793449, 24932894
- ACHE (acetylcholinesterase (Yt blood group)): PMID 23141628, 23376225, 23159883, 22738336, 22114680, 22024713
- ATP8A2 (ATPase phospholipid transporting 8A2): PMID 20423337, 23294890, 21615343, 21799933, 22796646, 21056586
- REG3A (regenerating family member 3 alpha): PMID 24945528, 24945528, 23423261, 23423261, 22821947
- SETD2 (SET domain containing 2, histone lysine methyltransferase): PMID 24661914, 22445062, 23774231, 22093793, 22097881, 24680923
- F9 (coagulation factor IX): PMID 21817137, 20863432, 23481505, 21550061, 23000356
- APP (amyloid beta precursor protein): PMID 22146340, 23185565, 24977637, 22069482, 21965367, 21519046
- OPTN (optineurin): PMID 20660787, 23785267, 22110498, 23793449, 24472144
- CYCS (cytochrome c, somatic): PMID 22173498, 24523673, 24961763, 24413549, 20613483, 23600699
- MAPK3 (mitogen-activated protein kinase 3): PMID 20038442, 24276754, 22571393, 21496421, 20727416, 24349401
- IRF6 (interferon regulatory factor 6): PMID 19897800, 20844413, 24059107, 21778416, 23302986
- CDCA7L (cell division cycle associated 7 like): PMID 22511734, 24341447, 21596881, 22438874, 22554836, 20819387
- ITGAL (integrin subunit alpha L): PMID 22815384, 22815384, 24801074, 20693879, 20693879, 23960033
- CFB (complement factor B): PMID 21150849, 20118791, 24717353, 24754501, 24833268, 23331534
- F3 (coagulation factor III, tissue factor): PMID 20832521, 20863432, 22223899, 23622600, 23481505
- ALB (albumin): PMID 22110498, 20122317, 24063996, 22103620, 23622600, 21709052
- S100A1 (S100 calcium binding protein A1): PMID 21860192, 22222469, 20460994, 22097881, 23899512, 24932894
- SGSM3 (small G protein signaling modulator 3): PMID 20150209, 21988809, 20636984, 22464864, 23601256, 24344783
- BCL2 (BCL2 apoptosis regulator): PMID 22723852, 21244349, 21359097, 20448357, 23270609, 23625523
- AURKB (aurora kinase B): PMID 23564155, 21389746, 22040798, 21496421, 24667295, 23465551
- ARSA (arylsulfatase A): PMID 23902540, 20532071, 20459661, 22221684, 21260942, 20700429
- IDE (insulin degrading enzyme): PMID 23158429, 23158429, 22814802, 23904373, 21277352, 23673104
- POMC (proopiomelanocortin): PMID 23022994, 22330868, 21564422, 21564422, 20493841, 20493841
- AGT (angiotensinogen): PMID 25007056, 22644356, 24400170, 22659057, 20124980
- RHO (rhodopsin): PMID 22058335, 23317112, 20840089, 24282225, 20821409, 22205612
- RYR1 (ryanodine receptor 1): PMID 23314167, 23314167, 21271335, 23571639, 22691118, 24433488
- ISYNA1 (inositol-3-phosphate synthase 1): PMID 20304986, 22445062, 22864653, 24674838, 20498815, 23919323
- SLC7A1 (solute carrier family 7 member 1): PMID 20160672, 22103751, 23922164, 24760030, 21474807, 24666314
- HMOX1 (heme oxygenase 1): PMID 22072849, 22072849, 23919323, 23919323, 24263322, 24089372
- IL6 (interleukin 6): PMID 23508312, 23270609, 24446557, 21430077, 23251531, 23793449
- PLXNA3 (plexin A3): PMID 23109147, 22922476, 24574595, 24638348, 23096426, 22307449
- BAG3 (BAG cochaperone 3): PMID 21988808, 20652380, 22076615, 23733668, 20580572, 22379905
- CASP3 (caspase 3): PMID 20885290, 20234312, 22146340, 21555934, 24523673, 24612850
- SLC1A1 (solute carrier family 1 member 1): PMID 22221107, 21266171, 24797327, 23827345, 20875840
- CYREN (cell cycle regulator of NHEJ): PMID 24890304, 20669170, 21708273, 20456892, 22213080, 23303725
- SLC25A20 (solute carrier family 25 member 20): PMID 20086058, 21947886, 21930122, 22705347, 21864548, 23591069
- PAPSS1 (3'-phosphoadenosine 5'-phosphosulfate synthase 1): PMID 20962114, 22488000, 20053797, 22312298, 20234131, 21245730
- INS (insulin): PMID 21841971, 22504208, 20533863, 21602751, 21056586, 21530944
- CAV3 (caveolin 3): PMID 20418694, 20418694, 21862885, 21862885, 23666677
- ACKR5 (atypical chemokine receptor 5): PMID 24457312, 23454160, 20803788, 20803788, 24884817
- LDHA (lactate dehydrogenase A): PMID 21666433, 21908987, 22405525, 20709037, 23382826, 21277931
- MPO (myeloperoxidase): PMID 21698053, 23159883, 21719546, 20844413, 22864653, 24674838
- TRAPPC9 (trafficking protein particle complex subunit 9): PMID 21771175, 20459015, 20459015, 22172815, 24680923, 22216265
- NONO (non-POU domain containing octamer binding): PMID 23477964, 20953965, 22798527, 23460561, 22003216, 24126892
- SLC6A3 (solute carrier family 6 member 3): PMID 23536223, 20097266, 21094956, 20844126, 23758882, 22925739
- HBB (hemoglobin subunit beta): PMID 20725601, 23024452, 22888757, 21988810, 21596884, 22870360
- HK1 (hexokinase 1): PMID 21865850, 20519544, 20519544, 22338083, 23038249, 22813543
- VEGFA (vascular endothelial growth factor A): PMID 20880454, 23774231, 23898076, 20160664, 23846663, 23454160
- CA3 (carbonic anhydrase 3): PMID 21513222, 22077317, 24400105, 23591069, 21945086, 23204857
- TAOK1 (TAO kinase 1): PMID 23933318, 21471541, 23899512, 23904373, 23302986, 24369446
- GFAP (glial fibrillary acidic protein): PMID 22272607, 22206712, 23722058, 23460572, 24063996, 22998690
- ICAM1 (intercellular adhesion molecule 1): PMID 22815384, 21698053, 20693879, 23096126, 23096126, 20936719
